choriocarcinoma
Homo sapiens, Harmonizome dataset GeneRIF Biological Term Annotations

An aggressive malignant tumor arising from trophoblastic cells. The vast majority of cases arise in the uterus and represent gestational choriocarcinomas that derive from placental trophoblastic cells. Approximately half of the cases develop from a complete hydatidiform mole. A minority of cases arise in the testis or the ovaries. There is often marked elevation of human chorionic gonadotropin (hCG) in the blood. Choriocarcinomas disseminate rapidly through the hematogenous route; the lungs are most frequently affected. (Experimental Factor Ontology, EFO_0002893)

Set type: biological term
Association: gene-biological term associations from literature-supported statements describing functions of genes
Measurement: association by literature curation

Genes (62):
STAT3, SET, IL17A, PGR, ABCG2, PLIN2, EPHA4, NR6A1, BCL9L, LEP, MMP9, GH2, IFNG, FBXW8, RORA, BDNF, CGB3, CYP19A1, MTOR, HLA-G, PTEN, MGAT4A, SMAD3, ETS2, NTRK2,
DKK1, INSR, LCN2, LNPEP, TCF7L2, TMED2, PPARG, MIR34A, MAPK14, TIMP2, VDR, ERVW-1, TP63, TP53, IL11, DLL1, TIMP3, MIR199B, HSD11B2, GKN1, EPHA1, DIO2, TGFB1, CGB5, IGF2BP1,
RXRA, LEPQTL1, IGF1, STAT1, GH1, JAK2, GCM1, HTR2A, IGF2, ASCL2, WNT5A, ANG
